GO term: ciliary basal body
Species: Gallus gallus
Database: Gene Ontology annotations
Description: A membrane-tethered, short cylindrical array of microtubules and associated proteins found at the base of a eukaryotic cilium (also called flagellum) that is similar in structure to a centriole and derives from it. The cilium basal body is the site of assembly and remodeling of the cilium and serves as a nucleation site for axoneme growth. As well as anchoring the cilium, it is thought to provide a selective gateway regulating the entry of ciliary proteins and vesicles by intraflagellar transport.
Identifier: GO:0036064
Synonyms: cilial basal body; cilium basal body; kinetosome; microtubule basal body
Parent terms: is a microtubule organizing center; part of cilium
Child terms with annotated genes: kinociliary basal body (2)
Aspect: cellular component
Evidence codes: IBA biological aspect of ancestor; IDA direct assay; IEA electronic annotation; ISS sequence or structural similarity

Genes annotated directly (13):
- BLOC1S6 (biogenesis of lysosomal organelles complex 1 subunit 6): is active in, IEA
- CCDC61 (coiled-coil domain containing 61): is active in, IBA | located in, ISS
- CEP41 (centrosomal protein 41): is active in, IBA | located in, IEA; ISS
- CFAP20 (cilia and flagella associated protein 20): is active in, IBA | located in, ISS
- CSNK1A1 (casein kinase 1 alpha 1): located in, ISS
- EXOC7 (exocyst complex component 7): is active in, IEA
- FOPNL (FGFR1OP N-terminal like): is active in, IBA | located in, IEA; ISS
- GLE1 (GLE1 RNA export mediator): part of, IEA
- IFT81 (intraflagellar transport 81): is active in, IBA | part of, IEA
- OPNP (opsin, pineal): located in, IDA (part of pineal body) PMID:9211826
- PRKCA (protein kinase C alpha): is active in, IEA
- PTK2 (protein tyrosine kinase 2): located in, ISS
- TAPT1 (transmembrane anterior posterior transformation 1): is active in, IBA | located in, IEA; ISS

Genes annotated directly: located in, IEA (90):
A0A8V1ABB1, A0A8V1AEI1, AGBL2, ALPK1, ARMC9, ATXN10, AURKB, B9D1, C11orf97, C2CD3, CADPS2, CAMSAP2, CCDC146, CCDC65, CCDC66, CCDC88A, CDK10, CDK2, CDK5RAP2, CENPF, CENPJ, CEP128, CEP131, CEP152, CEP170,
CEP192, CEP250, CEP350, CEP43, CEP44, CEP89, CETN4, CFAP100, CFAP410, CROCC, CSNK1D, DCTN2, DISC1, DLG5, EFHC2, ENKD1, ERC1, FAM161A, FAM179B, GLI1, HAUS3, ICK, IFT122, IFT57, IFT74,
INTU, IQCB1, IQCD, JADE1, KATNIP, KIF20B, LRRC45, LUZP1, MAP2K1, MAPK15, MAPRE1, MKKS, MKS1, MPHOSPH9, NEDD9, NIN, NME7, PKHD1, PSMB4, PTPN23, RP2, RPGRIP1L, SCLT1, SLAIN2, SPACA9,
SPICE1, STIL, TACC3, TBC1D30, TBC1D7, TEX12, TOPORS, USH1G, USH2A, WDR11, WDR34, WDR35, WDR90, WHRN, WRAP73

Genes annotated directly: is active in, IBA (20):
- IFT172 (intraflagellar transport 172)
- NEDD1 (NEDD1 gamma-tubulin ring complex targeting factor)
- A0A3Q2UD49
- SSNA1L (SS nuclear autoantigen 1 like)
- POC1A (POC1 centriolar protein A)
- RILPL2 (Rab interacting lysosomal protein like 2)
- TTLL11 (tubulin tyrosine ligase like 11)
- CIBAR1 (CBY1 interacting BAR domain containing 1)
- SAXO2 (stabilizer of axonemal microtubules 2)
- BBS5 (Bardet-Biedl syndrome 5)
- TTLL6 (tubulin tyrosine ligase like 6)
- CFAP126 (cilia and flagella associated protein 126)
- A0A8V0ZFQ1
- TTLL2 (tubulin tyrosine ligase like 2)
- TTLL7 (tubulin tyrosine ligase like 7)
- CCDC96 (coiled-coil domain containing 96)
- NPHP4 (nephrocystin 4)
- TALPID3
- RILP (Rab interacting lysosomal protein)
- TA3 (TALPID3)

Genes annotated directly: is active in, IBA | located in, IEA (27):
A0A8V0YN14, AHI1, BBS4, BBS7, CCSAP, CEP63, CEP78, CFAP206, CFAP263, DZIP1, DZIP1L, FBF1, GAS8, IFT140, IFT20, IFT88, OFD1, PCM1, POC1B, RILPL1, RSG1, RTTN, SPATA7, SSX2IP, TBC1D31,
TRAF3IP1, TTBK2

Genes annotated directly: is active in, IBA; IEA (4):
TTLL9, TTLL5, TTLL1, TTLL4
